Curated Gene Ontology annotations of one organism
Evidence codes: ISS sequence or structural similarity

symbiont-mediated suppression of host toll-like receptor signaling pathway (biological process, GO:0039722)
- P27285 (Structural polyprotein): involved in, ISS

host cell Golgi apparatus (cellular component, GO:0044177)
- P27285: located in, ISS

host cell cytoplasm (cellular component, GO:0030430)
- P27283 (Polyprotein P1234): located in, ISS
- P27285: located in, ISS

host cell cytoplasmic vesicle membrane (cellular component, GO:0044162)
- P27283: located in, ISS

host cell endoplasmic reticulum (cellular component, GO:0044165)
- P27285: located in, ISS

host cell nucleus (cellular component, GO:0042025)
- P27283: located in, ISS
- P27285: located in, ISS

host cell plasma membrane (cellular component, GO:0020002)
- P27283: located in, ISS
- P27285: located in, ISS

virion membrane (cellular component, GO:0055036)
- P27285: located in, ISS

ATP hydrolysis activity (molecular function, GO:0016887)
- P27283: enables, ISS

mRNA 5'-triphosphate monophosphatase activity (molecular function, GO:0140818)
- P27283: enables, ISS

poly(A) RNA polymerase activity (molecular function, GO:1990817)
- P27283: enables, ISS

ribonucleoside triphosphate phosphatase activity (molecular function, GO:0017111)
- P27283: enables, ISS

Organism: Ockelbo virus
